Organism: Mus musculus
Source: Gene Ontology annotations
Aspect: biological process
Evidence codes: IBA biological aspect of ancestor; ISS sequence or structural similarity

Genes annotated directly (1):
- Chp1 (calcineurin-like EF hand protein 1): involved in, ISS; IBA

Further genes annotated to more specific terms (20):
- Atg14 (autophagy related 14)
- Atp2a2 (ATPase, Ca++ transporting, cardiac muscle, slow twitch 2)
- Calm1 (calmodulin 1)
- Calm2 (calmodulin 2)
- Calm3 (calmodulin 3)
- Ezr (ezrin)
- Icam1 (intercellular adhesion molecule 1)
- Msn (moesin)
- Pdzd8 (PDZ domain containing 8)
- Pex16 (peroxisomal biogenesis factor 16)
- Pex26 (peroxisomal biogenesis factor 26)
- Rab7 (RAB7, member RAS oncogene family)
- Rock1 (Rho-associated coiled-coil containing protein kinase 1)
- Selenon (selenoprotein N)
- Snap29 (synaptosomal-associated protein 29)
- Snx3 (sorting nexin 3)
- Stx17 (syntaxin 17)
- Stxbp3 (syntaxin binding protein 3)
- Vmp1
- Zfyve27 (zinc finger, FYVE domain containing 27)

GO term: membrane docking
The initial attachment of a membrane or protein to a target membrane. Docking requires only that the proteins come close enough to interact and adhere.
Identifier: GO:0022406
Parent terms: is a cellular process
Child terms with annotated genes: membrane to membrane docking (5); protein to membrane docking (5); organelle localization by membrane tethering (10)
